Organism: Homo sapiens
Source: Harmonizome dataset DisGeNET Gene-Disease Associations
Set type: disease
Association: gene-disease associations curated from genetic association studies
Measurement: genetic association by data aggregation from genome-wide association and other genetic association studies

Genes (9):
- NEU1 (neuraminidase 1)
- STAG2 (STAG2 cohesin complex component)
- PIEZO1 (piezo type mechanosensitive ion channel component 1 (Er blood group))
- SH2D1A (SH2 domain containing 1A)
- EPHB4 (EPH receptor B4)
- ALB (albumin)
- ADAMTS3 (ADAM metallopeptidase with thrombospondin type 1 motif 3)
- F12 (coagulation factor XII)
- SERPING1 (serpin family G member 1)

Gene list: Facial Edema
Link: https://www.disgenet.org/browser/0/1/0/C0542571
